TMEM259
Homo sapiens, miEAA, NPInter precursor

microRNAs (3):
- hsa-mir-206
- hsa-mir-107
- hsa-mir-6838
